TEF (TEF transcription factor, PAR bZIP family member)
Homo sapiens, TFLink, small-scale evidence

Targets (7):
- ACTA1 (actin alpha 1, skeletal muscle): inferred by curator [ORegAnno]; PMID 15933209, 26578589
- ALB (albumin): inferred by curator [TRRUST]; PMID 8617210, 29087512
- DBP (D-box binding PAR bZIP transcription factor): inferred by curator [TRRUST]; PMID 8617210, 29087512
- FBF1 (Fas binding factor 1): inferred by curator [TRRUST]; PMID 8617210, 29087512
- MYH6 (myosin heavy chain 6): inferred by curator [ORegAnno]; PMID 15933209, 26578589
- MYH7 (myosin heavy chain 7): inferred by curator [ORegAnno]; PMID 15933209, 26578589
- NPPB (natriuretic peptide B): inferred by curator [TRRUST]; PMID 15837525, 29087512
